Organism: Homo sapiens
Source: GeneSigDB
Tissue: Leukemia
Study organism: Human
Platform: affy_U133A
Source paper: PMID 18722011, SuppTable2l1

Genes (65):
- ABL2 (ABL proto-oncogene 2, non-receptor tyrosine kinase)
- BDKRB1 (bradykinin receptor B1)
- CABIN1 (calcineurin binding protein 1)
- CALCOCO1 (calcium binding and coiled-coil domain 1)
- CD40 (CD40 molecule)
- CHN2 (chimerin 2)
- CNIH4 (cornichon family member 4)
- CXCL10 (C-X-C motif chemokine ligand 10)
- DDR1 (discoidin domain receptor tyrosine kinase 1)
- EDA (ectodysplasin A)
- EPOR (erythropoietin receptor)
- FCAR (Fc alpha receptor)
- FGF16 (fibroblast growth factor 16)
- FRS2 (fibroblast growth factor receptor substrate 2)
- GABBR1 (gamma-aminobutyric acid type B receptor subunit 1)
- GABBR2 (gamma-aminobutyric acid type B receptor subunit 2)
- GALR3 (galanin receptor 3)
- GNAS (GNAS complex locus)
- GRPR (gastrin releasing peptide receptor)
- HLA-C (major histocompatibility complex, class I, C)
- HLA-DOA (major histocompatibility complex, class II, DO alpha)
- IDE (insulin degrading enzyme)
- IFNA17 (interferon alpha 17)
- IFNAR2 (interferon alpha and beta receptor subunit 2)
- IL19 (interleukin 19)
- IL2RA (interleukin 2 receptor subunit alpha)
- IL33R (interleukin 33 receptor)
- IL5RA (interleukin 5 receptor subunit alpha)
- INSL3 (insulin like 3)
- IRAK3 (interleukin 1 receptor associated kinase 3)
- ITSN1 (intersectin 1)
- LRRN2 (leucine rich repeat neuronal 2)
- MASP1 (MBL associated serine protease 1)
- MCF2L (MCF.2 cell line derived transforming sequence like)
- MPP2 (MAGUK p55 scaffold protein 2)
- NPY5R (neuropeptide Y receptor Y5)
- NRGN (neurogranin)
- NTF3 (neurotrophin 3)
- OR12D3 (olfactory receptor family 12 subfamily D member 3)
- OR2B2 (olfactory receptor family 2 subfamily B member 2)
- OR3A1 (olfactory receptor family 3 subfamily A member 1)
- OR7A5 (olfactory receptor family 7 subfamily A member 5)
- PF4 (platelet factor 4)
- PLCB1 (phospholipase C beta 1)
- PPP2R5D (protein phosphatase 2 regulatory subunit B'delta)
- RAB1B (RAB1B, member RAS oncogene family)
- RAB2A (RAB2A, member RAS oncogene family)
- RAB36 (RAB36, member RAS oncogene family)
- RAB6B (RAB6B, member RAS oncogene family)
- RASA2 (RAS p21 protein activator 2)
- RASL10A (RAS like family 10 member A)
- RHOD (ras homolog family member D)
- RHOT2 (ras homolog family member T2)
- RP11-284E20.1
- RRAD (RRAD, Ras related glycolysis inhibitor and calcium channel regulator)
- SFRP1 (secreted frizzled related protein 1)
- SRGAP3 (SLIT-ROBO Rho GTPase activating protein 3)
- SRP72 (signal recognition particle 72)
- TAS2R7 (taste 2 receptor member 7)
- TBXA2R (thromboxane A2 receptor)
- TNFRSF1B (TNF receptor superfamily member 1B)
- TP53TG1 (TP53 target 1)
- TPI1 (triosephosphate isomerase 1)
- TYMP (thymidine phosphorylase)
- WNT6 (Wnt family member 6)

Signature: Leukemia_Sanchez-Guijo08_66genes
SuppTable2l Genes involved in signal transduction
